PMC5945521-oncotarget-09-20323-s002.docx-1-MYCN High And P53 High Upregulated Genes MYCN
Homo sapiens, Enrichr library Rummagene transcription factors

Study: PMC5945521
Set type: gene sets mined from supplementary tables of open-access papers
Resource: https://rummagene.com/

Genes (37):
- ACER2 (alkaline ceramidase 2)
- AMZ2 (archaelysin family metallopeptidase 2)
- ARHGEF3 (Rho guanine nucleotide exchange factor 3)
- ARSG (arylsulfatase G)
- CPE (carboxypeptidase E)
- CSF1 (colony stimulating factor 1)
- DGKA (diacylglycerol kinase alpha)
- DNAJC16 (DnaJ heat shock protein family (Hsp40) member C16)
- DRAM1 (DNA damage regulated autophagy modulator 1)
- EBI3 (Epstein-Barr virus induced 3)
- EPS8L2 (EPS8 signaling adaptor L2)
- FCHO2 (FCH and mu domain containing endocytic adaptor 2)
- LSP1 (lymphocyte specific protein 1)
- MAFK (MAF bZIP transcription factor K)
- MED23 (mediator complex subunit 23)
- MIB2 (MIB E3 ubiquitin protein ligase 2)
- PGPEP1 (pyroglutamyl-peptidase I)
- PLCXD2 (phosphatidylinositol specific phospholipase C X domain containing 2)
- PPM1D (protein phosphatase, Mg2+/Mn2+ dependent 1D)
- PTPN22 (protein tyrosine phosphatase non-receptor type 22)
- RAB1A (RAB1A, member RAS oncogene family)
- RCL1 (RNA terminal phosphate cyclase like 1)
- REEP2 (receptor accessory protein 2)
- RETSAT (retinol saturase)
- SSPN (sarcospan)
- STX12 (syntaxin 12)
- STXBP3 (syntaxin binding protein 3)
- SYT1 (synaptotagmin 1)
- TMEM87B (transmembrane protein 87B)
- TSKU (tsukushi, small leucine rich proteoglycan)
- TSSK3 (testis specific serine kinase 3)
- XPR1 (xenotropic and polytropic retrovirus receptor 1)
- YPEL5 (yippee like 5)
- ZNF266 (zinc finger protein 266)
- ZNF383 (zinc finger protein 383)
- ZNF561 (zinc finger protein 561)
- ZNF562 (zinc finger protein 562)
